MEDULLA OBLONGATA
Homo sapiens, Enrichr library TISSUES Experimental 2025

Set type: genes or proteins expressed in a tissue or cell type
Resource: https://tissues.jensenlab.org/Search

Genes (678):
A2M AARS1 AARS2 ABAT ABHD17A ACTR10 ACTR1B ADAR ADD1 ADD3 AGAP3 AGPAT1 AGXT AHCYL1 AKAP11 AKR1B1 ALDH2 ALDOC ANAPC11 ANK2 ANK3 ANO3 ANP32B ANXA6 AP2A1
AP2M1 APLP1 APMAP APOD APOE APP ARF3 ARGLU1 ARHGAP21 ARL6IP1 ARL6IP5 ARL8B ARNT2 ARPC2 ARPP19 ARPP21 ARV1 ATF4 ATP1A2 ATP1A3 ATP1B3 ATP2A2 ATP5F1A ATP5F1B ATP5F1D
ATP5F1E ATP5MC3 ATP5MJ ATP5MK ATP5PB ATP5PD ATP5PF ATP5PO ATP6AP2 ATP6V0C ATP6V0D1 ATP6V0E2 ATP6V1B2 ATP6V1D ATP6V1F ATP6V1G2 ATP9A ATXN10 B2M B4GAT1 BAALC BASP1 BEX2 BEX3 BEX4
BLCAP BNIP3L BPHL CA2 CALM1 CALM2 CALM3 CAMK2N1 CAMK2N2 CANX CAP1 CAPNS1 CBX6 CBX7 CCDC92 CCT4 CD63 CD81 CDIPT CDK2AP1 CHGA CHN1 CIRBP CKB CLDND1
CLIP3 CLSTN1 CLTA CLTC CLU CNBP CNDP1 CNDP2 CNTNAP1 COX4I1 COX5A COX5B COX6A1 COX6B1 COX6C COX7A2 COX7A2L COX7B COX8A COXFA4 CPE CRYAB CS CSNK2B CSRP1
CST3 CSTB CUTA CWC22 CXXC1 CYB5R3 CYCS CYFIP2 CYP46A1 DBNDD2 DCTN2 DCTN3 DDAH1 DDX1 DDX17 DDX24 DDX39B DDX5 DDX55 DENND5A DIRAS2 DKK3 DMTN DNAAF3 DNAJC5
DNAJC6 DNM1 DNM3 DPYSL2 DSTN DUSP12 DYNC1I2 DYNC1LI2 DYNC2I2 DYNLL1 DYNLRB1 ECHS1 EDF1 EEF1A2 EEF1B2 EEF2 EFHD1 EHD3 EIF1 EIF1B EIF3CL EIF3L EIF4A2 EIF4B EIF4G2
EIF4H ELAVL4 EML6 ENC1 ENO1 ENO2 ENPP2 ENSA EPB41L1 EPB41L5 EPS15 ERH ETNPPL EVI2A FAM107A FAM133A FAM171A1 FAU FKBP1C FMNL2 FSCB FTH1 FUNDC1 FUS FXYD7
GABARAP GABARAPL2 GABBR1 GABBR2 GANAB GAP43 GARS1 GAS7 GDI1 GET4 GFAP GGACT GHITM GJA1 GKN1 GLO1 GLUL GNAQ GNB1 GOLGA7 GOLT1A GPM6A GPM6B GPRC5B GPX4
GRIA2 GRINA GRM3 GRTP1 GSN GSTO1 GTF2I H2AZ1 H3-3B H3-5 HADHB HAX1 HDAC1 HIGD1A HINT1 HMGN3 HNRNPA2B1 HNRNPH2 HNRNPK HOPX HSP90AA1 HSP90AB1 HSPA1A HSPA1B HSPA2
HSPA5 HSPA8 HSPD1 HSPH1 HTRA1 HYOU1 INA INO80B INPP5A INPP5F ISCU ITGAV ITM2B ITPK1 JTB JUND KIAA0513 KIF23 KIF5B KIF5C KLC1 KMT2E KMT5C LAMTOR1 LANCL1
LDHA LGALS1 LMBRD1 LONP1 LZTS1 LZTS3 MAGED1 MAN2A2 MAP1B MAP1LC3B MAP7D1 MAPT MAST3 METTL9 MGLL MGST3 MLF2 MOAP1 MOBP MORF4L1 MORF4L2 MRFAP1 MRPL41 MT3 MTCH1
MTPN MXI1 MXRA7 MYCBP2 MYL12A MYL12B MYL6 MYL6B NAP1L2 NAP1L3 NARS1 NCOA4 NDFIP1 NDRG1 NDRG2 NDRG3 NDRG4 NDUFA1 NDUFA12 NDUFAB1 NDUFB1 NDUFB11 NDUFB2 NDUFB4 NDUFB8
NDUFB9 NDUFC1 NDUFC2 NDUFS2 NDUFS5 NDUFV1 NDUFV2 NEDD8 NEFM NELL2 NFE2L1 NGRN NISCH NME2 NME7 NMNAT2 NOMO1 NONO NOP53 NPM1 NPPC NPTX1 NRGN NRN1 NSF
NSG2 NUAK1 NUCKS1 NUP210L OAT OAZ1 OCIAD1 OFD1 OLA1 OLFM1 OMG OSBPL1A OTUD6B OVOL3 P4HTM PAGE3 PAPSS1 PAQR6 PARK7 PCBP1 PCDH9 PCMT1 PCP4 PCSK1N PEA15
PEBP1 PEG3 PFDN5 PFKM PFKP PFN2 PGAM4 PGK1 PGRMC1 PHB2 PHYHIP PI4KA PINK1 PIP4K2A PJA2 PJVK PKM PLCB1 PLCD1 PLCD3 PLEKHA7 PLEKHB1 PLLP PLP1 PNMA1
PNMA2 POGZ POLR3H POMP PPA1 PPP1R1B PPP2CA PPP2CB PPP2R1A PPP3CA PPP3CB PPT1 PRAM1 PRDX1 PRDX2 PREPL PRG2 PRICKLE4 PRKACB PRKAR1A PRKAR1B PRKCB PRXL2B PSD3 PSMB3
PSMB6 PSMB7 PTGES3 PTP4A2 PXMP2 QDPR QKI RAB23 RAB3A RAB40B RAB6A RAB6B RAB6C RACK1 RAN RAPGEF5 RASSF2 RBFOX1 RBFOX2 REC114 REEP5 RETSAT RFTN2 RGCC RGS4
RGS5 RHOA RHOB RIMS3 RING1 RIPK2 RNASE1 RNF11 RNF13 RNPS1 RPH3A RPL10A RPL11 RPL14 RPL18A RPL19 RPL22 RPL23 RPL27 RPL27A RPL28 RPL30 RPL32 RPL34 RPL35
RPL35A RPL36A RPL37 RPL37A RPL38 RPL39 RPL4 RPL5 RPL6 RPL8 RPL9 RPLP0 RPLP1 RPLP2 RPS11 RPS13 RPS14 RPS15 RPS15A RPS16 RPS18 RPS19 RPS21 RPS23 RPS24
RPS25 RPS26 RPS27A RPS28 RPS29 RPS3 RPS3A RPS4X RPS5 RPS6 RPS7 RPS8 RPS9 RRAGA RSF1 RTN1 RTN3 RTN4 RUNDC3A S100A10 S100A13 S100A9 S100B SARAF SARS1
SATB1 SCAND3 SCD SCG2 SCG5 SCN1B SCOC SCRG1 SCRN1 SDCBP SDHAF4 SEC11C SEC62 SELENOW SEPTIN2 SEPTIN4 SEPTIN7 SERF1A SERINC1 SERINC3 SERPINI1 SET SFTPA2 SH3GL2 SHTN1
SIRT2 SKP1 SLC12A5 SLC17A7 SLC1A3 SLC25A18 SLC25A3 SLC25A5 SLC25A6 SLC35E2B SLC6A17 SLC6A8 SNAP25 SNAP91 SNCA SNN SNU13 SNX32 SOD1 SORL1 SPARCL1 SPATA9 SPCS1 SPOCK1 SPTAN1
SPTBN1 SRP14 SRP9 SRSF5 STARD7 STMN2 STMN4 STXBP1 SULT4A1 SUN2 SV2A SV2B SYT1 SYT4 TAC4 TAGLN3 TAX1BP1 TBCB TCEAL2 TCEAL4 TCEAL6 TERF2IP TEX35 TF THY1
TIMM22 TIMM8B TLE5 TM2D3 TMA7 TMBIM6 TMEM130 TMEM54 TMEM59 TMPRSS4 TMSB10 TMSB4X TOMM20 TOMM40 TOMM7 TPI1 TPT1 TRIM2 TRIM37 TRIM44 TRIR TSC22D1 TSPAN13 TSPAN3 TSPAN7
TSPYL1 TTBK1 TTC3 TUBA1A TUBA4A TUBB4A TXNL1 UBA1 UBA52 UBB UBC UBL3 UBL5 UCHL1 UGP2 UQCR10 UQCRB UQCRC1 UQCRFS1 UQCRH UQCRQ USP11 USP48 VAMP2 VDAC2
VPS52 VSNL1 VTA1 WASF1 WASF3 WBP2 WDR82 WNT3A WSB2 XPNPEP3 YPEL5 YWHAB YWHAE YWHAH YWHAQ YWHAZ ZBTB18 ZC3H11A ZCCHC24 ZCRB1 ZFAND5 ZMIZ1 ZMYND11 ZNF28 ZNF365
ZNF75A ZNF786 ZNF91
